microRNA set: hematopoietic stem cell migration to bone marrow (GO:0097241)
Species: Homo sapiens
Database: miEAA, GO Annotations indirect mature

microRNAs (20):
- hsa-miR-6847-5p
- hsa-miR-455-3p
- hsa-miR-6499-3p
- hsa-miR-6086
- hsa-miR-3691-3p
- hsa-miR-25-5p
- hsa-miR-26b-5p
- hsa-miR-874-5p
- hsa-miR-124-3p
- hsa-miR-6807-5p
- hsa-miR-377-5p
- hsa-miR-1304-3p
- hsa-miR-5699-5p
- hsa-miR-5008-5p
- hsa-miR-658
- hsa-miR-1285-5p
- hsa-miR-505-3p
- hsa-miR-6825-5p
- hsa-miR-4257
- hsa-miR-6516-5p
